Organism: Mus musculus
Source: Enrichr library Allen Brain Atlas
Set type: genes expressed above or below the brain average in a brain structure
Resource: http://www.brain-map.org/

Up-regulated or higher (301):
Cox15, Dpep2, Kank1, Mycbp, Vgll2, Pla2g1b, Bub1b, Ift74, Or52b2, Gngt1, Chrnb1, Neurog2, Eogt, Gpr3, Dock5, Polr2c, Stx11, Zbtb41, OR1L6, Cngb3, Epcam, Pcna, Or56a3, Cd274, Rbpms,
Glod5, Csn3, Dusp22, Spag11b, Calcrl, Cep68, Tnfrsf8, Nlrp9b, Cpsf4l, Rapgef6, Pbk, Gata1, Il20rb, Prim1, Nhlrc3, Kel, Slco4c1, Mei4, Rorc, Dpp4, Vax1, Saxo1, Gdf5, C1qtnf6, Mall,
Nfkb2, Spic, P2ry6, Cd300ld, Plb1, KIAA1324L, Hnf4g, Or10a2, Entpd8, Slc5a8, Kcnh6, Dpys, Fgf7, Gpr62, Mst1, Npc1l1, Trpv2, Srd5a1, C1ORF185, Slc35f2, Zfyve21, Igsf1, ZNF595, Fcrl5, Brdt,
Rapsn, Snai3, Efna4, Ptf1a, Mixl1, Tgm6, Hexd, Alas2, Arsi, Ghdc, Pglyrp3, Spaca3, Cd300c, Krtap15-1, Fgfrl1, Itln1, Pof1b, Nphs2, Lrrc19, Sit1, Tekt3, Kiss1, Prr15l, Eomes, Rac2,
Nr5a1, Mtx2, F2rl2, Ankrd17, Ybey, Cpa5, Srms, Laptm5, Dnajc5g, Itga2b, Ncapg2, Slc40a1, Neu4, Prss45, Fgf23, Foxa3, Ces5a, Casp4, C10ORF2, Chmp6, Dclre1c, Naa16, Prrt4, Cd300lb, Pla2g4c,
Zfp524, Dynlt4, Cd79b, Pate2, Capza3, Rab44, Rnf183, Spata22, C1ORF106, Rbm11, Ghrl, Cwh43, Snapc5, Chic2, Pcdhb5, Ly9, Tdrd5, Ikzf4, Myo1g, Rpl7l1, Alx3, Upf3b, C9ORF171, Ccdc27, Klhl31,
Clec7a, C3ORF18, Bpifa2, Il15ra, Mettl27, Trip13, Aurkc, Myh3, Ing5, Msln, Kdelr2, Ggcx, Pkn2, Cytip, E4f1, ZNF43, Ripk4, Tpmt, Ptger2, Ehf, Ccl5, Atr, Tmem52, Ushbp1, Ube2e1,
Gdf15, Dusp23, Fzd10, Ugt2a1, Tmprss15, Chit1, CXORF65, Traf4, Ubqlnl, Prom1, Bhmt2, Nphp1, LOC730159, Sema4d, Ccnyl1, LTO1, ZNF658, Ovch2, Noxa1, Afap1l1, Plac8, Itga11, Tas2r131, Ap1m2, Plin1,
Magohb, Trpm1, Neurog3, Pot1a, Golga4, Ripk2, Shc1, CYP2C9, Tlr2, Il1b, Vsig2, Sirt4, Smyd1, Setdb2, Ptgs1, Cd300lf, Fabp4, Kank3, Uxt, CYP21A2, Or8d4, Terb1, TAS2R10, Rgs18, Lmln,
Or2v2, Paox, Cr2, Six5, Prps1l1, OR7C1, Neil2, Zp3, Tktl1, Helt, Marveld2, Gng5, Agbl3, Ftmt, Tmem181a, Ugt3a1, Tlx2, Clnk, Ppara, Zdhhc1, Art1, Prdm1, Hmcn1, Slc16a5, Krt36,
Lrrc30, Lipt1, Lrfn3, Tmem40, Sec61b, HIST2H3A, Nudt7, B4galt4, Cdh16, Llph, Gprc5a, Hoxa4, Wnt2, Bpi, Bard1, Btnl2, Gpr156, Myocd, Acrv1, Guf1, Erich1, Zbtb39, Htr7, Il1a, Slmap,
Mctp1, Akap7, S100g, Sox17, Gabrr1, Rhag, Otx1, Sart1, Galnt5, C1d, ZNF558, Tmem54, Mdh1b, Myh13, C17ORF89, Figla, Selp, Tatdn3, Hnf1a, Slc22a14, Mtr, Ankrd1, Il1rn, Pemt, Tdrd6,
Ciao2a

Down-regulated or lower (300):
A1bg, Abat, ACSM2A, Adam28, Adamts13, Adamts2, Adcy7, Adpgk, Agmat, Aktip, Amdhd2, Ampd2, Anln, Dao, Apcs, Apeh, Arhgef40, Armc9, As3mt, Aspm, Tat, Atg10, Atp13a4, Atp5mc1, Auh,
Avpr1a, B3galt5, Barx2, Bik, Blmh, Bpifb2, Bpifc, Btd, C12ORF66, C17ORF53, C4ORF50, Cachd1, Camsap1, Carmil3, Casq1, Ccdc137, Ccdc158, Ccdc54, Ccdc63, Ccdc68, Ccnd3, Ccne2, Cdk5, Cep192, Cep70,
Cgnl1, Chchd1, Chlsn, Ciao1, Cib3, Cideb, Clic6, Copb2, Coq7, Cox16, Crat, Creb3l1, Cstb, Ctps1, Cubn, Cybb, Cyp26a1, Cyp26b1, CYP4A22, Cysltr1, Dcxr, Dgkq, Dip2c, Dlec1, Dnai7,
Dnajb7, Dnpep, Dpm3, Dram1, Dtx1, Dydc2, Ecel1, Efemp2, Endod1, Enpp6, Entrep1, Ets1, Exoc4, Exosc4, F9, Fam20b, Fbln1, Fgf13, Fnta, Folr1, Folr2, Foxo4, Fshb, Fzd8, G6pc3,
Gabrq, Galr1, Garin5a, Gast, Gatm, Gemin5, Ghr, Glo1, Glra2, Gltp, Gpr108, Grid2ip, Hcrtr1, Hes7, Higd1a, Hipk2, Htr2c, Ift46, Igsf10, Il1r1, Impg1, Irak3, Itgb1bp1, Jpt2, Kank4,
Kbtbd2, Kcnj16, Klf7, Klk6, Lamtor2, Lat, Ldlr, Letmd1, Lfng, Lgals2, Llgl1, LOC100130301, Lrrc39, Lrrc52, Ltbp3, Ltc4s, Ltf, Ly75, Lysmd3, Mad2l1bp, Magel2, Mif, Mill2, Mitd1, Mki67,
Mlana, Mmp8, Morc1, Mpp4, Mrap2, Msto1, Msx1, Mtmr10, Mtrr, Myadml2, Mycbpap, Myl2, Myo1c, Nat8, Ndufb5, Ndufs8, Necab2, Nek1, Nfam1, Nfe2l3, Nodal, Nop53, Npbwr1, Nr2e3, Nrbp1,
Ntn1, Nuak2, Nup37, Nxn, Ocm, Omd, Or1n2, Or4m1, Orc3, Osbpl9, Pacs2, Padi6, Pcbp4, Pde6c, Phf20, Pigp, Plekhg2, Plg, Pnck, Pou2af1, Pou2af3, Pou2f1, Ppfibp2, Ppip5k2, Prkca,
Prkra, Prodh2, Prss42, Prss58, Ptpn18, Qdpr, Qprt, Rab38, Rabl2, Rassf6, Rbpms2, Rcan3, Rchy1, Rcl1, Rec8, Rem1, Ret, Rhod, Rhoj, Ripply2, Rpp40, Rprd2, Rps7, Rpusd4, Scn7a,
Slc11a2, Slc25a34, Slc27a2, Slc29a1, Slc38a4, Slc43a1, Slc4a2, Slc5a3, Smpdl3b, Sncg, Snx31, Spast, Spint1, Spn, Sprr3, Srgap1, Sspo, St8sia4, Stard10, Stard9, Stat1, Stk16, Stk32a, Suox, Susd3,
Suv39h2, Syce2, Sycp3, Taf13, TAS2R1, TAS2R60, Tbc1d12, Tc2n, Tdo2, Tespa1, Them4, Tm2d3, Tmbim4, Tmem117, Tonsl, Tppp3, Trim28, Trim42, Tsc22d4, Tshz2, Tspan2, Tspan6, Ttll8, Tube1, Tymp,
Tysnd1, Ube2d2a, Unc5cl, Vat1l, Vmo1, Vrk2, Wdfy4, Wnt16, Wnt2b, Wwp2, Yipf2, Yipf3, Ywhaq, Zcwpw2, Zdhhc20, Zfp341, Zfp423, Zfp512, Zfp521, Zfp846, Zfp879, ZNF208, ZNF566, Zswim1, Zswim2

Gene set: Orbital area, lateral part, layer 1
